Organism: Danio rerio
Source: Alliance of Genome Resources disease annotations
Evidence codes: IEA electronic annotation

Associated genes (1):
- fxr1 (FMR1 autosomal homolog 1): implicated via orthology, IEA based on FXR1 (Hsa)

Disease: congenital myopathy 9B
A congenital myopathy that is neonatal hypotonia followed by mildly delayed walking in childhood, mainly affecting proximal muscles, and that has material basis in homozygous mutation in the FXR1 gene on chromosome 3q28. Biallelic mutation in the FXR1 gene also causes CMYP9A.
Identifier: DOID:0081344
Synonyms: CMYO9B; CMYP9B; Congenital Myopathy 9B, Proximal, with Minicore Lesions; Congenital Proximal Myopathy with Minicore Lesions; MYOPMIL; ongenital proximal myopathy 9B with minicore lesions
Parent terms: is a autosomal recessive disease; is a congenital myopathy
